GO term: protein localization to Golgi membrane
Species: Mus musculus
Database: Gene Ontology annotations
Description: A process in which a protein is transported to, or maintained in, a location within a Golgi membrane.
Identifier: GO:1903292
Synonyms: protein localisation in Golgi membrane; protein localisation to Golgi membrane; protein localization in Golgi membrane
Parent terms: is a protein localization to Golgi apparatus; is a protein localization to membrane
Aspect: biological process
Evidence codes: IBA biological aspect of ancestor; IEA electronic annotation; ISO sequence orthology; ISS sequence or structural similarity

Genes annotated directly (6):
- Arf1 (ARF GTPase 1): involved in, IEA; ISO
- Arl5a (ADP-ribosylation factor-like 5A): involved in, IBA; IEA; ISO
- Arl5b (ADP-ribosylation factor-like 5B): involved in, IBA; IEA; ISO
- Arl5c (ADP-ribosylation factor-like 5C): involved in, IBA; IEA
- Rab6a (RAB6A, member RAS oncogene family): involved in, ISS; IBA
- Rab6b (RAB6B, member RAS oncogene family): involved in, ISS; IBA; IEA; ISO
